Organism: Homo sapiens
Source: ChEA3 tissue library, hematopoietic
Content: genes co-expressed with the factor in samples of this tissue

Co-expressed genes (300):
KDM6B, SERPINB2, CSNK1D, TNFAIP3, CXCL8, EHD1, PFKFB3, ASTL, DUSP8, NFKBIA, PELI1, HELZ2, RAPGEF1, PIM3, ATG2A, SBNO2, G0S2, FMNL1, RELB, ZC3H12A, BCL3, RARA, CEBPB, GABARAPL1, UPP1,
MTCO1P4, ATP2B1, FBRS, GADD45B, ADORA2A, PLEC, CCL3L3, AC013444.1, ZFP36L1, MTND2P28, THBS1, CYTH1, PLEKHM2, ADAM8, BTG1, NFKBID, IL6, NAMPT, SPOCK2, AQP9, EEIG1, PHF1, JUNB, SLC15A3, NINJ1,
DOT1L, PLK3, IL1RN, FOSL2, METRNL, MIDN, ECE1, ACSL1, RELT, TNIP1, RNF19B, DBH, IQSEC1, PIK3R5, ULK1, HLA-B, TRAF4, IL1B, IER3, PPP1R15A, REL, RP1-229K20.5, ARID5A, CXCL16, IL10RA,
SLC9A8, LMTK1, ZDHHC18, SEMA6B, SLC43A2, ZFP36, NFKB1, ABHD17A, NR4A3, CSRNP1, CCL3, ICAM1, CYLD, SKI, TREML5P, MKNK2, TMEM259, NFKBIZ, SQSTM1, TLE3, CHMP4B, TAMALIN, CARD19, MAPK8IP3, GTPBP1,
ARL8A, RNF166, CD83, GPR132, STX11, CORO7, REXO1, TREM1, PDCD1, RALGDS, CCDC88B, PTGS2, EFHD2, IZUMO4, PHLDA1, OGFR, DNAJB2, NLRP6, CD300E, TSPYL2, SNX18, SOCS3, BCL6, CD7, ADM,
MYO9B, SMPDL3A, CSNK1G2, HCAR3, SOD2, CXCL2, PPP1R16B, PRR7, PLEKHO2, CIC, RP11-120K18.3, RUNX3, CLASRP, BHLHE40, ZMIZ2, SPI1, JUND, JARID2, H1-10, SLC11A1, LFNG, GRINA, RASSF5, IER5, AKNA,
SLC6A6, KIF21B, MAP7D1, TNFRSF1B, PXN, LIMD2, FZR1, TCIRG1, RAB8B, MINK1, HLA-C, CA4, ZMYND15, SNX9, CCDC9, ARHGAP45, LPCAT1, NFKBIE, MAPKAPK2, DENND5A, OSM, MAFB, PITPNM1, RASD2, STRN4,
UBALD2, SLC2A3, PLEKHG2, HIP1R, BTG2, BCL2A1, GNA13, A3GALT2, VDR, MED15, HLA-A, CXCR4, KDM2A, ANAPC2, TOM1, SH3BP2, PCNX3, NPEPL1, BCL9L, IRS2, PBX4, CAMK1G, TRAPPC14, STX16-NPEPL1, MAFK,
SH2B2, THEMIS2, NLRP1, RP11-40A7.2, CRTC2, KRTAP5-2, CRY2, DRGX, DCAF15, BIRC3, NCF1C, DUSP1, NELL2, PPP1R15B, NIPAL4, LYN, ICOSLG, ARHGEF1, TCF7, IFITM10, GPCPD1, ITPKB, PGGHG, HGS, TMEM127,
OASL, RP11-244C20.2, CASZ1, RP11-47G11.2, SPTBN5, C5AR1, PER1, SNN, FTH1, SPATA2L, ELF4, LMTK2, DENND3, IRF1, PREX1, WHRN, NLRP3, SRC, CH507-42P11.8, PLEKHM1P1, TGFB1, PIK3IP1, KIFC2, CCNL1, ZNF316,
NUAK2, ARRB2, USF2, NCOR2, N4BP3, SMAD7, RIN3, SLC9A1, CDK11A, FURIN, NBEAL2, RP11-131K17.1, CYTIP, LENG8, SPSB1, BRD1, RASA3, RP11-295K3.1, SF1, SMURF1, TRAPPC10, IFNGR2, AMDHD2, BMF, AHR,
SGK1, BRD2, ANKRD11, HPCAL4, TICAM1, MXD1, GMIP, CXCL3, ZBTB43, MAPK7, TNFAIP2, TLNRD1, HIF1A, ELL, CDHR5, CCL3L1, AP1G1, AP5Z1, TRAF3, ZNF687, ARL4C, LLNLF-176F2.1, HLA-E, HES4, HCAR2

Transcription factor: NFKB2 (nuclear factor kappa B subunit 2)
